microRNA set: DNA damage response, signal transduction by p53 class mediator (GO:0030330)
Species: Rattus norvegicus
Database: miEAA, GO Annotations indirect mature

microRNAs (7):
rno-miR-34a-5p, rno-miR-181a-5p, rno-miR-30b-5p, rno-miR-30a-5p, rno-miR-212-3p, rno-miR-30c-5p, rno-miR-132-3p
